TG(18:2(9Z,12Z)/22:5(7Z,10Z,13Z,16Z,19Z)/20:4(5Z,8Z,11Z,14Z))
Homo sapiens, Harmonizome dataset HMDB Metabolites of Enzymes

Link: http://www.hmdb.ca/metabolites/HMDB52805
Set type: metabolite
Association: protein-metabolite associations by manual literature curation
Measurement: association by literature curation

Genes (34):
- APOA1 (apolipoprotein A1)
- APOA4 (apolipoprotein A4)
- APOA5 (apolipoprotein A5)
- APOB (apolipoprotein B)
- APOC3 (apolipoprotein C3)
- APOE (apolipoprotein E)
- CD36 (CD36 molecule (CD36 blood group))
- CEL (carboxyl ester lipase)
- CES1 (carboxylesterase 1)
- CETP (cholesteryl ester transfer protein)
- CPT1A (carnitine palmitoyltransferase 1A)
- CPT1B (carnitine palmitoyltransferase 1B)
- CPT2 (carnitine palmitoyltransferase 2)
- DGAT1 (diacylglycerol O-acyltransferase 1)
- DGAT2 (diacylglycerol O-acyltransferase 2)
- LIPA (lipase A, lysosomal acid type)
- LIPC (lipase C, hepatic type)
- LIPE (lipase E, hormone sensitive type)
- LIPF (lipase F, gastric type)
- LIPG (lipase G, endothelial type)
- LPL (lipoprotein lipase)
- MGLL (monoglyceride lipase)
- MOGAT1 (monoacylglycerol O-acyltransferase 1)
- MOGAT2 (monoacylglycerol O-acyltransferase 2)
- MOGAT3 (monoacylglycerol O-acyltransferase 3)
- MTTP (microsomal triglyceride transfer protein)
- P4HB (prolyl 4-hydroxylase subunit beta)
- PLB1 (phospholipase B1)
- PNLIP (pancreatic lipase)
- PNLIPRP1 (pancreatic lipase related protein 1)
- PNLIPRP2 (pancreatic lipase related protein 2 (gene/pseudogene))
- PNPLA3 (patatin like domain 3, 1-acylglycerol-3-phosphate O-acyltransferase)
- PNPLA4 (patatin like domain 4, phospholipase and triacylglycerol lipase)
- SLC27A1 (solute carrier family 27 member 1)
